Organism: Homo sapiens
Source: DGIdb

Targets (34):
- FKBP5 (FKBP prolyl isomerase 5): PharmGKB
- CYP2D6 (cytochrome P450 family 2 subfamily D member 6 (gene/pseudogene)): FDA
- CACNA1C (calcium voltage-gated channel subunit alpha1 C): PharmGKB
- GRK5 (G protein-coupled receptor kinase 5): PharmGKB
- METTL21A (methyltransferase 21A, HSPA lysine): PharmGKB
- KDM4A (lysine demethylase 4A): DTC
- SLC6A2 (solute carrier family 6 member 2): inhibitor; GuideToPharmacology
- RPP30 (ribonuclease P/MRP subunit p30): PharmGKB
- CREB1 (cAMP responsive element binding protein 1): PharmGKB
- GRIA3 (glutamate ionotropic receptor AMPA type subunit 3): PharmGKB
- NEDD4L (NEDD4 like E3 ubiquitin protein ligase): PharmGKB
- REEP5 (receptor accessory protein 5): PharmGKB
- SRP19 (signal recognition particle 19): PharmGKB
- DTNBP1 (dystrobrevin binding protein 1): PharmGKB
- GLDC (glycine decarboxylase): PharmGKB
- SLC6A4 (solute carrier family 6 member 4): inhibitor; ChEMBL, GuideToPharmacology, TEND, TTD, TdgClinicalTrial
- RORA (RAR related orphan receptor A): PharmGKB
- CYP2C18 (cytochrome P450 family 2 subfamily C member 18): PharmGKB
- GRIK2 (glutamate ionotropic receptor kainate type subunit 2): PharmGKB
- CRHR2 (corticotropin releasing hormone receptor 2): PharmGKB
- GSK3B (glycogen synthase kinase 3 beta): PharmGKB
- BMP5 (bone morphogenetic protein 5): PharmGKB
- CYP2C9 (cytochrome P450 family 2 subfamily C member 9): DTC
- GRIK4 (glutamate ionotropic receptor kainate type subunit 4): PharmGKB
- CYP2C19 (cytochrome P450 family 2 subfamily C member 19): DTC, FDA
- TPH1 (tryptophan hydroxylase 1): PharmGKB
- RFK (riboflavin kinase): PharmGKB
- COL26A1 (collagen type XXVI alpha 1 chain): PharmGKB
- HTR1B (5-hydroxytryptamine receptor 1B): PharmGKB
- ERICH3 (glutamate rich 3): PharmGKB
- IL11 (interleukin 11): PharmGKB
- EHMT2 (euchromatic histone lysine methyltransferase 2): DTC
- PAPLN (papilin, proteoglycan like sulfated glycoprotein): PharmGKB
- SERPINE1 (serpin family E member 1): PharmGKB

Compound: CITALOPRAM
